Gene list: Y cell(WBbt:0004578)
Species: Caenorhabditis elegans
Database: WormEnrichr library Anatomic Associations WormBase 2018
Set type: genes associated with an anatomical structure

Genes (17):
cye-1, egl-20, egl-26, egl-27, egl-5, exp-1, hst-3.1, jmjd-3.1, lin-44, mom-2, pak-1, peb-1, ref-2, sem-4, set-2, sox-2, wdr-5.1
